SMARCA1 (Homo sapiens): relations recorded in curated interaction databases

SMARCA1 interacts with ADARB1 (BioGRID) [PMID 32433965]; AKAP8 (DIP) [PMID 23995757]; APEX1 (BioGRID) [PMID 34079125]; ARHGAP24 (BioGRID) [PMID 36168627]; ARID1B (BioGRID) [PMID 21118156]; ARID4B (BioGRID) [PMID 24981860]; ASH2L (DIP) [PMID 23995757]; BAZ1A (BioGRID) [PMID 35271311]; BAZ1B (IntAct/BioGRID/HPRD) [PMID 11980720, 30021884, 31753913, 35271311]; BAZ2B (IntAct) [PMID 31964889]; BCL11A (BioGRID) [PMID 24981860]; BPTF (IntAct/DIP/BioGRID) [PMID 14609955, 15640247, 23995757, 24981860, 35271311]; BRD2 (BioGRID) [PMID 31753913]; BRD3 (BioGRID) [PMID 30554943]; BRD4 (BioGRID) [PMID 33567268]; BRMS1L (BioGRID) [PMID 24981860]; C17orf49 (DIP/BioGRID) [PMID 20850016, 23995757, 24981860, 33961781]; CBX1 (BioGRID) [PMID 35271311]; CBX3 (BioGRID) [PMID 34079125]; CDK2AP1 (BioGRID) [PMID 24981860]; CECR2 (IntAct/BioGRID) [PMID 15640247, 31753913, 35271311]; CENPA (BioGRID) [PMID 34079125]; CGAS (BioGRID) [PMID 30471916]; CHAF1A (BioGRID) [PMID 24981860]; CHAF1B (BioGRID) [PMID 24981860].
SMARCA1 interacts with CHD3 (BioGRID) [PMID 24981860, 28977666]; CHD4 (BioGRID) [PMID 24981860, 32744500]; CHRAC1 (BioGRID) [PMID 35271311]; CIT (BioGRID) [PMID 31586073]; CLEC16A (BioGRID) [PMID 36538041]; COIL (BioGRID) [PMID 34079125]; CTNNA3 (BioGRID) [PMID 33961781]; CXXC1 (DIP) [PMID 23995757]; DDRGK1 (BioGRID) [PMID 32807901]; DDX21 (BioGRID) [PMID 22939629]; DDX60 (IntAct) [PMID 30833792]; DEF6 (IntAct/BioGRID) [PMID 26186194, 28514442, 33961781]; DPY30 (IntAct/DIP/BioGRID) [PMID 23995757, 35271311]; E2F3 (IntAct) [PMID 22157815]; EEA1 (BioGRID) [PMID 35271311]; EED (BioGRID) [PMID 24457600, 24981860]; EN1 (IntAct) [PMID 14609955]; EN2 (IntAct) [PMID 14609955]; EPN2 (BioGRID) [PMID 35271311]; ERCC6 (BioGRID) [PMID 26030138]; EZH2 (BioGRID) [PMID 24981860, 27634302, 36517590]; FBL (IntAct/BioGRID) [PMID 29568061]; FBXW7 (BioGRID) [PMID 33658012]; FMR1 (IntAct) [PMID 31413325]; FOXC1 (IntAct/BioGRID) [PMID 25609649].
SMARCA1 interacts with FOXE1 (IntAct/BioGRID) [PMID 25609649]; FOXG1 (IntAct/BioGRID) [PMID 25609649]; FOXJ2 (IntAct/BioGRID) [PMID 25609649]; FOXK2 (IntAct/BioGRID) [PMID 25609649]; FOXL1 (IntAct/BioGRID) [PMID 25609649]; FOXQ1 (IntAct/BioGRID) [PMID 25609649]; FTL (BioGRID) [PMID 33961781]; G3BP1 (BioGRID) [PMID 26777405]; GATA4 (BioGRID) [PMID 35182466]; GATAD1 (BioGRID) [PMID 24981860]; GATAD2A (BioGRID) [PMID 24981860]; GATAD2B (BioGRID) [PMID 24981860]; GRK5 (BioGRID) [PMID 22952844]; H1-0 (BioGRID) [PMID 35271311]; H2AC11 (BioGRID) [PMID 33961781]; H2AC13 (BioGRID) [PMID 33961781]; H2AC15 (BioGRID) [PMID 33961781]; H2AC16 (BioGRID) [PMID 33961781]; H2AC17 (BioGRID) [PMID 33961781]; H2AX (BioGRID) [PMID 28242625]; H2AZ1 (BioGRID) [PMID 28242625, 35271311]; H2BC10 (BioGRID) [PMID 34079125]; H2BC21 (BioGRID) [PMID 35271311]; H2BC4 (BioGRID) [PMID 34079125]; H2BC6 (BioGRID) [PMID 34079125].
SMARCA1 interacts with H2BC7 (BioGRID) [PMID 34079125]; H2BC8 (BioGRID) [PMID 34079125]; H3-3A (BioGRID/HPRD) [PMID 16728976, 36089195]; H3-3B (BioGRID/HPRD) [PMID 16728976, 36089195]; H3C1 (IntAct/BioGRID) [PMID 16728976, 29568061, 34079125, 36089195]; H3C10 (IntAct/BioGRID) [PMID 16728976, 29568061, 34079125, 36089195]; H3C11 (IntAct/BioGRID) [PMID 16728976, 29568061, 34079125, 36089195]; H3C12 (IntAct/BioGRID) [PMID 16728976, 29568061, 34079125, 36089195]; H3C2 (IntAct/BioGRID) [PMID 16728976, 29568061, 34079125, 36089195]; H3C3 (IntAct/BioGRID) [PMID 16728976, 29568061, 34079125, 36089195]; H3C4 (IntAct/BioGRID) [PMID 16728976, 29568061, 34079125, 36089195]; H3C6 (IntAct/BioGRID) [PMID 16728976, 29568061, 34079125, 36089195]; H3C7 (IntAct/BioGRID) [PMID 16728976, 29568061, 34079125, 36089195]; H3C8 (IntAct/BioGRID) [PMID 16728976, 29568061, 34079125, 36089195]; HAT1 (BioGRID) [PMID 24981860]; HCFC1 (DIP) [PMID 23995757]; HJURP (BioGRID) [PMID 24981860]; HMGA1 (BioGRID) [PMID 35271311]; HMGB1 (IntAct/BioGRID) [PMID 29721183]; HMGN5 (BioGRID) [PMID 35271311]; HMGXB4 (DIP/BioGRID) [PMID 23995757, 24981860, 35271311]; HNRNPCL2 (BioGRID) [PMID 33961781]; IDO2 (IntAct/BioGRID) [PMID 28514442]; IFI16 (BioGRID) [PMID 25693804]; INAVA (IntAct/BioGRID) [PMID 28514442].
SMARCA1 interacts with JUN (IntAct) [PMID 25609649]; KDR (IntAct/BioGRID) [PMID 35384245]; KIF14 (BioGRID) [PMID 31586073]; KIF20A (BioGRID) [PMID 31586073]; KLF9 (IntAct/BioGRID) [PMID 35140242]; KLHL20 (BioGRID) [PMID 33961781]; KMT2B (DIP) [PMID 23995757]; KPNA1 (BioGRID) [PMID 33961781]; LHX2 (IntAct/BioGRID) [PMID 35140242]; LIN37 (BioGRID) [PMID 24981860]; LIN52 (BioGRID) [PMID 24981860]; LIN9 (BioGRID) [PMID 24981860]; LYN (BioGRID) [PMID 34079125]; MACROH2A1 (BioGRID) [PMID 28242625]; MAGEA3 (BioGRID) [PMID 33961781]; MAP4K4 (BioGRID) [PMID 35271311]; MAX (IntAct/BioGRID) [PMID 25609649]; MBD2 (BioGRID) [PMID 24981860]; MBD3 (BioGRID) [PMID 24981860]; MTA1 (BioGRID) [PMID 24981860]; MTA2 (DIP/BioGRID) [PMID 23995757, 24981860]; MTA3 (BioGRID) [PMID 24981860]; MTF2 (BioGRID) [PMID 24981860]; MYBL2 (BioGRID) [PMID 24981860]; MYC (BioGRID) [PMID 29467282].
SMARCA1 interacts with MYO1E (BioGRID) [PMID 35271311]; NANOG (BioGRID) [PMID 26687479]; NCK1 (BioGRID) [PMID 35271311]; NECAP1 (BioGRID) [PMID 35271311]; NFATC2IP (IntAct/BioGRID) [PMID 28514442]; NTRK1 (BioGRID) [PMID 25921289]; NUCKS1 (BioGRID) [PMID 35271311]; NUMA1 (BioGRID) [PMID 35271311]; NUP43 (BioGRID) [PMID 37689310]; NUPR1 (BioGRID) [PMID 32780723]; PARP1 (BioGRID) [PMID 18922045, 34079125, 35271311]; PGR (BioGRID) [PMID 16740656]; PHB1 (BioGRID) [PMID 27025967]; PHF1 (BioGRID) [PMID 24981860]; PIPSL (BioGRID) [PMID 33961781]; PLEKHA4 (BioGRID) [PMID 31091453]; POGZ (BioGRID) [PMID 35271311]; POLE3 (BioGRID) [PMID 26344197, 33961781, 35271311]; POLR1E (BioGRID) [PMID 34079125]; POLR1G (BioGRID) [PMID 34079125]; PRC1 (BioGRID) [PMID 31586073]; PRDM2 (BioGRID) [PMID 35271311]; PTGES3 (BioGRID) [PMID 33961781]; PWWP2A (BioGRID) [PMID 24981860]; PYHIN1 (IntAct/BioGRID) [PMID 25665578].
SMARCA1 interacts with RAB5A (IntAct/BioGRID) [PMID 31980649]; RAD18 (BioGRID) [PMID 31076518]; RAF1 (BioGRID) [PMID 36244648]; RBBP4 (IntAct/DIP/BioGRID) [PMID 14609955, 15640247, 22939629, 23995757, 24981860, 33961781]; RBBP5 (DIP) [PMID 23995757]; RBBP7 (IntAct/BioGRID) [PMID 14609955, 26186194, 28514442, 33961781]; RBPJ (IntAct/BioGRID) [PMID 25609649]; RECQL4 (BioGRID) [PMID 29229926]; RFXANK (IntAct/BioGRID) [PMID 28514442]; RPS19 (BioGRID) [PMID 33961781]; RPS2 (BioGRID) [PMID 26186194]; RSF1 (IntAct/BioGRID) [PMID 15640247, 35271311]; RUVBL1 (BioGRID) [PMID 22939629]; RYBP (IntAct/BioGRID) [PMID 34316702]; SAP130 (BioGRID) [PMID 24981860]; SAP30 (BioGRID) [PMID 24981860]; SATB2 (DIP) [PMID 23995757]; SETD1A (BioGRID) [PMID 21653943]; SHPRH (BioGRID) [PMID 24981860]; SIN3A (BioGRID) [PMID 24981860]; SIN3B (BioGRID) [PMID 24981860]; SLFN11 (BioGRID) [PMID 33536335]; SMARCA4 (BioGRID) [PMID 22939629]; SMARCA5 (DIP/BioGRID) [PMID 22939629, 23995757, 24981860]; SMARCC1 (BioGRID) [PMID 22939629].
SMARCA1 interacts with SMARCC2 (BioGRID) [PMID 22939629]; SNRNP40 (BioGRID) [PMID 37689310]; SRC (IntAct/BioGRID) [PMID 31980649]; SSRP1 (BioGRID) [PMID 35271311]; STAU1 (BioGRID) [PMID 30948266]; SUDS3 (BioGRID) [PMID 24981860]; SUZ12 (BioGRID) [PMID 24981860]; TBC1D32 (BioGRID) [PMID 32060556]; TBX5 (BioGRID) [PMID 35182466]; TCF7L2 (IntAct) [PMID 30833792]; TEAD2 (IntAct/BioGRID) [PMID 25609649]; TEK (IntAct/BioGRID) [PMID 35384245]; TERF2IP (BioGRID) [PMID 34079125]; TFPT (BioGRID) [PMID 22939629]; TIPARP (BioGRID) [PMID 35439318]; TMEM128 (IntAct/BioGRID) [PMID 28514442]; TOP1 (BioGRID) [PMID 35271311]; TP53 (BioGRID) [PMID 32807901]; TRIM28 (BioGRID) [PMID 29955894]; TRIM67 (BioGRID) [PMID 36215168]; TUFM (IntAct/BioGRID) [PMID 30021884]; TXNIP (BioGRID) [PMID 33961781]; UFL1 (BioGRID) [PMID 32807901]; USF1 (BioGRID) [PMID 17846119, 21653943]; VIRMA (BioGRID) [PMID 29507755].
SMARCA1 interacts with VRK1 (BioGRID) [PMID 35271311]; WDR5 (DIP) [PMID 23995757]; WWP2 (BioGRID) [PMID 31048545]; ZBTB2 (BioGRID) [PMID 33301849]; ZNF330 (BioGRID) [PMID 34079125]; ZNF462 (DIP) [PMID 23995757]; ZNF467 (BioGRID) [PMID 33961781]; ZNF512B (BioGRID) [PMID 24981860]; ZRANB1 (BioGRID) [PMID 35944360].
SMARCA1 is in a complex with BPTF (IntAct/CORUM) [PMID 14609955, 14681455, 15640247]; CECR2 (IntAct/CORUM) [PMID 14681455, 15640247]; RBBP4 (IntAct/CORUM) [PMID 14609955, 14681455, 15640247]; RBBP7 (IntAct/CORUM) [PMID 14609955, 14681455, 15640247]; RSF1 (CORUM) [PMID 15640247].